Gene-disease associations from all sources, text mining included, DisGeNET
Organism: Homo sapiens

Letterer-Siwe Disease: BRAF, OAT, PDGFB
Leucine measurement: PRODH, NAV3
Leukemia, Acute, X-Linked: JAK1
Leukemia, Eosinophilic, Acute: ETV6, WT1, ACSL6, ACSL5
Leukemia, Experimental: NRAS
Leukemia, Feline: NFKB1, TLR3, FLVCR1
Leukemia, Natural Killer Cell Large Granular Lymphocytic: STAT5B, AKT1, PTK2B, TSC22D1, SPHK1
Leukemia, T-Cell, Chronic: STAT5B, CD5, TRA, DLEU1
Leukemic Phase of Non-Hodgkin's Lymphoma: MLSM7
Leukemoid Reaction: JAK3, BRAF, CSF3
Leukocoria: RB1, TINF2, ARL6IP6, ATOH7
Leukocyte Disorders: ITGB2, PLG
Leukocyte inclusion bodies: MYH9
Leukodystrophy, Demyelinating, Adult-Onset, Autosomal Dominant: LMNB1
Leukodystrophy, Dysmyelinating, And Spastic Paraparesis With Or Without Dystonia: FA2H, PLA2G1B, YWHAZ, COASY, PLB1
Leukodystrophy, Dysmyelinating, with Oligodontia: POLR3A
Leukodystrophy, Hypomyelinating, 2: GJC2, PI4KA, SNAP29, PLP1
Leukodystrophy, Hypomyelinating, 4: HSPD1, POLR3A, HSPA14
Leukodystrophy, Hypomyelinating, 6: TUBB4A
Leukodystrophy, Hypomyelinating, with Hypodontia and Hypogonadotropic Hypogonadism: POLR3A, POLR3B, POLR1C, RNF216
Leukodystrophy, hypomyelinating: EPRS1
Leukoencephalopathy With Metaphyseal Chondrodysplasia: AIFM1
Leukoencephalopathy with Brainstem and Spinal Cord Involvement and Lactate Elevation: DARS2, DARS1, RARS1, RARS2
Leukoencephalopathy with mild cerebellar ataxia and white matter edema: CLCN2
Leukoencephalopathy, Cystic, Without Megalencephaly: RNASET2, NDUFA2
Leukoerythroblastic Anemia: JAK2
Leukokeratosis: CTTN, KRT6A
Leukokeratosis, Hereditary Mucosal: KRT4, KRT13, KRT14
Leukoplakia of esophagus: TP53
Leukoplakia of larynx: CDKN1C, ECM1, TP53, CIB2
Leukoplakia of oral mucosa, incl tongue: BCL2, TP53
Leukotriene C4 Synthase Deficiency: LTC4S
Levator palpebrae superioris atrophy: TUBB3, KIF21A
Lewis-Sumner syndrome: PMP22
Lewy Body Variant of Alzheimer Disease: SNCA, APOE, CYP2D7, CYP2D6
Leydig Cell Adenoma, Somatic, with Male-Limited Precocious Puberty: LHCGR, GTF2A1L, STON1-GTF2A1L
Leydig Cell Hypoplasia: LHCGR, FSHR, LGR6
Leydig Cell Hypoplasia, Type II: LHCGR, GTF2A1L, STON1-GTF2A1L
Leydig cell insensitivity to gonadotropin: ANOS1
Leydig cell insufficiency: SPGF2
